allophagy defective
Caenorhabditis elegans, WormBase phenotype annotations

Animals exhibit defects in allogenic (non-self) organelle autophagy, or allophagy, a macroautophagy process whereby organelles of non-self origin, like paternal mitochondria from sperm in a newly fertilized oocyte, are selectively degraded.

Identifier: WBPhenotype:0002532
Parent terms: is a allophagy abnormal

Genes whose perturbation gives this phenotype (3):
- ikke-1 (Inhibitor of nuclear factor kappa-B kinase epsilon subunit homolog 1): (allele) WBPaper00053507; (RNAi) WBPaper00053507
- allo-1 (Allophagy receptor allo-1): (allele) WBPaper00053507; (RNAi) WBPaper00053507
- epg-7 (Autophagy-related protein 11 C-terminal domain-containing protein): (allele) WBPaper00053507
